G protein-coupled ADP receptor activity
Bos taurus, Gene Ontology annotations

Combining with ADP and transmitting the signal across the membrane by activating an associated G-protein; promotes the exchange of GDP for GTP on the alpha subunit of a heterotrimeric G-protein complex.

Identifier: GO:0001621
Parent terms: is a G protein-coupled purinergic nucleotide receptor activity
Aspect: molecular function
Evidence codes: IBA biological aspect of ancestor; IEA electronic annotation; ISS sequence or structural similarity

Genes annotated directly (2):
- P2RY1 (purinergic receptor P2Y1): enables, ISS; IBA; IEA
- P2RY6 (pyrimidinergic receptor P2Y6): enables, IBA; IEA
